Organism: Homo sapiens
Source: Harmonizome dataset TargetScan Predicted Conserved microRNA Targets
Set type: microRNA
Association: target gene-microRNA associations predicted using conserved miRNA seed sequences
Measurement: association by computational motif search

Genes (7):
NNAT, CELSR3, EGR3, HOXB8, NFIX, ONECUT2, CTC1

Gene list: hsa-miR-4479
Link: http://www.targetscan.org/cgi-bin/targetscan/vert_70/targetscan.cgi?mirg=hsa-miR-4479
